spondylocostal dysostosis 2, autosomal recessive
Homo sapiens, GenCC gene-disease validity submissions

Identifier: MONDO:0012097

Genes (1):
- MESP2 (mesoderm posterior bHLH transcription factor 2): strong (autosomal recessive, Labcorp Genetics (formerly Invitae)) PMID:9242490 PMID:18485326; definitive (autosomal recessive, G2P) PMID:15122512 PMID:18485326; strong (autosomal recessive, PanelApp Australia) PMID:18485326; definitive (autosomal recessive, Natera)
